EVX1 (even-skipped homeobox 1)
Homo sapiens, ChEA3 tissue library, hematopoietic

Content: genes co-expressed with the factor in samples of this tissue

Co-expressed genes (300):
PODXL, SALL1, SLCO2A1, DIO3, PRTG, SOX17, NKX1-2, LIN28A, CLDN6, SHISA6, FBN2, SP6, KRT16P1, OR7E101P, MYL7, SFRP2, KRT16P2, FTH1P2, SP5, RPRM, HAND1, BAMBI, KRT16P3, IRS4, MATN3,
OR5H5P, NTS, APLNR, KRT8, ARHGAP40, GJA1, BMP4, ZIC3, LRRN1, ITLN2, COL11A1, FLRT3, LHX1, SPRY4, ACTC1, TENM3, FREM2, COL4A6, CST1, FTH1P15, CCKBR, TBXT, HAPLN1, COL26A1, SYTL5,
NES, KRT18, CST2, PITX2, ISM1, CDX2, PEG10, CFC1B, LYPD6, MAGEB17, ALPK3, GATA6, ANO4, TEAD2, CACNA2D2, GATA4, LIN28B, GPR37, CFC1, TRABD2B, NLGN4X, CNTNAP2, SHISA3, RP11-359E7.3, CALCR,
SLC39A2, ANKRD1, VANGL2, CGNL1, GPRC5B, CST4, CRIPTO, SIPA1L2, RHOBTB3, RSPO2, MYO3A, RP11-40A7.2, ATP12A, EFS, HAS2, FBN3, SLC7A8, GLI3, VSTM2B, BMP2, TUBB2B, MSX2, IGF2BP1, FLT1, CDH2,
WLS, COL5A2, KB-1269D1.8, EMX1, P3H2, LAMA1, PRR9, KLHL4, FSCN1, RAB15, AFDN, FRAS1, MMP15, HCN4, GRP, GRID2, LEFTY2, CAMSAP3, GSTA2, DAB2IP, FBLN2, PWWP3B, ITGAV, RCOR2, KRT8P36,
SOX9, RBM24, CER1, DAG1, ADAMTS12, HEY2, COL18A1, OR7E105P, PMP22, CDH11, KDR, SMAD6, TEAD1, COL4A1, MCHR1, MAP1B, NUAK1, ACE2, FZD7, FGF19, AMOTL2, NRK, LEFTY1, CYP26A1, NXPH2,
PCDHA12, GPC4, RSPO3, SERPINH1, SEPTIN10, PRSS35, TNC, FBXL7, GJA5, DSP, PCDH10, OR7E103P, ZIC2, FIGNL2, ART5, RP5-901A4.4, COL5A1, HSPB8, BMPER, EPHA2, SCD, SC5D, MYOCD, ADORA1, OR52A1,
KITLG, PCDHA11, SEMA6A, ALG1L7P, E2F6P1, GSC, FERMT2, DISP3, FLNC, ADGRL2, EOMES, EPS8L2, DGKK, ARHGEF16, PCDH7, FGF10, LGR4, SLC2A3, IL17RD, DLG5, OLFM2, ITGB1, TMEM88, IGSF3, FIBIN,
ZNF423, PTPRG, CLDN34, NRP2, ST6GALNAC3, RASSF10, CTD-2537I9.19, DAB1, L1TD1, CRABP2, FAM184A, SP8, SLC7A3, NAP1L1P1, PCDHGB7, TFAP2A, SMARCA1, RP5-1155K23.4, TFAP2C, TUBB2A, FOXA2, CAP2, LRIG3, DOK4, ADRA2C,
ADAMTS19, PTPRU, SALL3, COL4A2, SMTNL2, TRIM71, EPPIN-WFDC6, RBPMS2, COL13A1, PCDHGC4, DMRTA2, SH3PXD2B, GLRA4, PRIMA1, RP11-746P2.3, MDK, LGR5, ARHGAP42, CD276, PALM3, KRT8P37, PDPN, SGCG, FBXO2, TNNC1,
MSANTD3-TMEFF1, CRB2, CACNG7, LDB2, RAB3B, GPRIN2, PTPN21, GPC6, APP, FAM20A, ID4, PERP, NLGN2, KIF1A, TRPA1, TMEM229A, EFNB2, RASL12, VRTN, PRSS46P, MEX3A, CHL1, FBLN1, BMP10, IGFBPL1,
SMIM10L2B, TBX3, SLC6A6, EPB41L2, PLCG1, MYH10, PCDH1, MACROH2A2, SEPTIN11, CECR2, NAV2, LRRK1, ENTREP1, PCDHB15, TGFB2, FRZB, PCDHB5, SYT6, DBN1, PTMS, PCGF2, GRHL3, PXDN, LRRN4, LOC102724560
